Organism: Mus musculus
Source: Enrichr library Allen Brain Atlas 10x scRNA 2021
Set type: marker genes of a cell type
Resource: https://portal.brain-map.org/

Up-regulated or higher (23):
- Aff2 (AF4/FMR2 family, member 2)
- Aimp1 (aminoacyl tRNA synthetase complex-interacting multifunctional protein 1)
- Ammecr1 (AMMECR nuclear protein 1)
- Cct5 (chaperonin containing TCP1 subunit 5)
- Cib2 (calcium and integrin binding family member 2)
- Cited2 (Cbp/p300-interacting transactivator, with Glu/Asp-rich carboxy-terminal domain, 2)
- Ctla4 (cytotoxic T-lymphocyte-associated protein 4)
- Eeig2 (EEIG family member 2)
- Fam3c (FAM3 metabolism regulating signaling molecule C)
- Fkbp3 (FK506 binding protein 3)
- Frmpd3 (FERM and PDZ domain containing 3)
- Gm28175 (predicted gene 28175)
- Hpf1 (histone PARylation factor 1)
- Laptm4b (lysosomal-associated protein transmembrane 4B)
- Nipsnap3b (nipsnap homolog 3B)
- Nrip1 (nuclear receptor interacting protein 1)
- Podxl2 (podocalyxin-like 2)
- Pou3f3 (POU domain, class 3, transcription factor 3)
- Ppp1r11 (protein phosphatase 1, regulatory inhibitor subunit 11)
- Rab39a (RAB39A, member RAS oncogene family)
- Ranbp1 (RAN binding protein 1)
- Shroom2 (shroom family member 2)
- Tmem192 (transmembrane protein 192)

Down-regulated or lower (20):
Vxn Kcnh7 D430041D05Rik Fam81a Rasal2 Nlgn1 Gabrg3 Clstn2 Elmod1 Plxna4 Zfp536 Gpr158 Ncam2 Sipa1l1 Ldb2 Unc79 Prickle1 Hivep3 Sv2b Nol4

Set: Mouse 77 Sst
